Organism: Homo sapiens
Source: Enrichr library PFOCR Pathways 2023
Set type: genes read from a pathway figure of a published paper
Resource: https://pfocr.wikipathways.org/

Genes (24):
AR, CCR4, CNOT2, CNOT3, CNOT4, CNOT9, DCPS, DDX6, DIS3, DIS3L, EDC3, EDC4, LRP1, LSM2, LSM3, LSM4, LSM8, MT3, PALS2, PAN2, PAN3, PARN, XRN1, XRN2

Gene list: PMC4474670 F7
Study: PMC4474670
